Set: GOBP_IMMUNOGLOBULIN_V_D_J_RECOMBINATION
Species: Mus musculus
Database: MSigDB 2026.2.Mm, GO biological process
Description: immunoglobulin V(D)J recombination
Exact source: GO:0033152

Members (13):
Polb, Lig4, Nhej1, Yy1, Ncaph, Cyren, Foxp1, Xrcc4, Ezh2, Smc2, Prkdc, Tcf3, Smc4
